PMC5772637 F7
Homo sapiens, Enrichr library PFOCR Pathways 2023

Study: PMC5772637
Set type: genes read from a pathway figure of a published paper
Resource: https://pfocr.wikipathways.org/

Genes (21):
- ACTG2 (actin gamma 2, smooth muscle)
- ADM (adrenomedullin)
- ALDOC (aldolase, fructose-bisphosphate C)
- BCL2 (BCL2 apoptosis regulator)
- CASP3 (caspase 3)
- CASP8 (caspase 8)
- CASP9 (caspase 9)
- CCN2 (cellular communication network factor 2)
- DDIT4 (DNA damage inducible transcript 4)
- FOS (Fos proto-oncogene, AP-1 transcription factor subunit)
- MARCKS (myristoylated alanine rich protein kinase C substrate)
- MMP9 (matrix metallopeptidase 9)
- NFKBIA (NFKB inhibitor alpha)
- NFKBIE (NFKB inhibitor epsilon)
- PARP1 (poly(ADP-ribose) polymerase 1)
- PFKFB3 (6-phosphofructo-2-kinase/fructose-2,6-biphosphatase 3)
- PFKFB4 (6-phosphofructo-2-kinase/fructose-2,6-biphosphatase 4)
- PGM1 (phosphoglucomutase 1)
- RELA (RELA proto-oncogene, NF-kB subunit)
- TIMP1 (TIMP metallopeptidase inhibitor 1)
- TMED10 (transmembrane p24 trafficking protein 10)
